Set: ddit4
Organism: Homo sapiens
Source: Harmonizome dataset GeneRIF Biological Term Annotations
Set type: biological term
Association: gene-biological term associations from literature-supported statements describing functions of genes
Measurement: association by literature curation
DNA-damage-inducible transcript 4.  (NCBI Entrez Gene Database, 54541)

Genes (7):
MTOR, FASN, HUWE1, MIR221, VDR, CASP8, DDIT4
